negative regulation of calcium ion import
Drosophila melanogaster, Gene Ontology annotations

Any process that decreases the rate, frequency, or extent of the directed movement of calcium ions into a cell or organelle.

Identifier: GO:0090281
Parent terms: is a negative regulation of calcium ion transport; is a regulation of calcium ion import
Regulates: negatively regulates calcium ion import
Aspect: biological process
Evidence codes: IMP mutant phenotype

Genes annotated directly (2):
- AdoR (Adenosine receptor): involved in, IMP PMID:20371825
- Ent2 (Equilibrative nucleoside transporter 2): involved in, IMP PMID:20371825
